flurbiprofen
Homo sapiens, DSigDB

Evidence: approved drug, PubChem bioassay activity

Targets (10):
- AKR1C2 (aldo-keto reductase family 1 member C2): IC50 32.5 uM
- AKR1C3 (aldo-keto reductase family 1 member C3): IC50 1.56 uM
- ESR1 (estrogen receptor 1): Potency 4.522 uM
- PPARG (peroxisome proliferator activated receptor gamma)
- PRKACB (protein kinase cAMP-activated catalytic subunit beta)
- PRKAR2B (protein kinase cAMP-dependent type II regulatory subunit beta)
- PTGS1 (prostaglandin-endoperoxide synthase 1): IC50 0.021 uM
- PTGS2 (prostaglandin-endoperoxide synthase 2): IC50 0.359 uM
- TARDBP (TAR DNA binding protein): Potency 15.8489 uM
- UGT2B7 (UDP glucuronosyltransferase family 2 member B7): Km 28.0 uM
